Organism: Homo sapiens
Source: Harmonizome dataset HPO Gene-Disease Associations
Set type: phenotype
Association: gene-phenotype associations by mapping disease genes to disease phenotypes
Measurement: association by data aggregation

Genes (132):
ABCC6, ABCC9, ACTC1, ACTN2, ADA2, AGPAT2, AKT1, AKT2, ALMS1, ALX3, AP2S1, APC, ATP6V0A2, B3GALT6, B4GALT7, BAG3, BANF1, BSCL2, CAV1, CDKN1A, CDKN1B, CDKN2B, CDKN2C, CLMP, COL3A1,
CRYAB, CSRP3, CYP27A1, DDIT3, DES, DMD, DOLK, DSG2, ELN, ERCC2, ERCC3, ERCC4, ERCC6, ERCC8, FBLN5, FBN1, FH, FHL2, FKTN, FLCN, FLNA, FOS, FUCA1, FUZ, GATAD1,
GNA11, GTF2H5, INSR, KLLN, LAMA4, LCK, LDB3, LEMD3, LIPA, LMNA, LMNB2, MEN1, MT-CO1, MT-CO2, MT-CO3, MT-ND1, MT-ND4, MT-ND5, MT-ND6, MT-TF, MT-TH, MT-TK, MT-TL1, MT-TP, MT-TQ,
MT-TS1, MT-TS2, MT-TW, MYBPC3, MYH6, MYH7, MYPN, NAA10, NEXN, NR4A2, PHGDH, PIK3CA, PIK3R1, PLIN1, PLN, PMM2, POLD1, PORCN, PPARG, PPP1R3A, PRDM16, PRKAR1A, PSEN1, PSEN2, PSMB8,
PTEN, PTF1A, RAF1, RBM20, RBM28, SCN5A, SDHA, SDHB, SDHC, SDHD, SGCD, SKI, SLC2A2, SPRED1, TAFAZZIN, TCAP, TGFB1, TMPO, TNNC1, TNNI3, TNNT2, TPM1, TREM2, TTN, TXNRD2,
TYROBP, VANGL1, VANGL2, VCL, VDR, WRN, ZMPSTE24

Gene list: abnormality of adipose tissue
An abnormality of adipose tissue20110), which is loose connective tissue composed of adipocytes. (Human Phenotype Ontology, HP_0009124)
Link: http://compbio.charite.de/hpoweb/showterm?id=HP:0009124
